Galactosemia
Homo sapiens, Harmonizome dataset DISEASES Text-mining Gene-Disease Association Evidence Scores 2025

A carbohydrate metabolic disorder that involves a defect in galactose metabolism resulting in toxic levels of galactose 1-phosphate in various tissues. (Human Disease Ontology, DOID_9870)

Set type: disease
Association: gene-disease associations from automated text-mining of biomedical literature
Measurement: association by text-mining

Genes (293):
GALT GALK1 GALE GALM AKR1B1 SLC25A13 UGP2 GALK2 AMH GDF9 ALG2 BTD BMP15 PMM2 SLC2A2 FOXL2 HMGCL HADHA CRYGS PGM1 MPI POLG SERPINA1 BFSP2 ACADM
GPT PAH SORD UGDH ACADVL GJA8 G6PD LGALS7B LGALS7 FMR1 MPV17 FSHR ALB OCRL GJA3 CRYBB2 DGUOK SLC16A12 PITX3 BFSP1 CRYGD HADH B4GALT1 OTC INS
CFTR PYGL FIGLA FOXP2 SOHLH1 H6PD NOBOX CLC PYGB PYGM FOXE3 CRYBB3 F2 CRYAA ALG6 TDRD7 ALG1 DIAPH2 MAN1B1 ASS1 UAP1 CCDC169-SOHLH2 GAMT SOHLH2 CRYBB1
CPT2 ADSL EIF2B2 MPDU1 MCM8 PC HSF4 BCKDHB ALDOB SLC35A1 CTNS AFP CRYBA1 GATM SYCE1 MAT1A HINT3 IGF1 GNE TMEM165 LIM2 STAG3 G6PC3 SMN2 G6PC2
LHX8 ATP8B1 COG7 HNF1A TALDO1 HFM1 GPT2 SLC22A5 RIC1 SMN1 WDR87 MCM9 GCK CYP21A2 COG1 SLC35A2 SLC35C1 COG4 DOLK NAGS TYR SLC5A1 IDUA MIP NR5A1
MTHFR ALG3 NR0B1 AIRE TWNK GNRH1 ABCB4 PAX6 GCDH PCCA FRMPD4 FYCO1 ETFDH ATP6AP1 ASL COG2 FAH DYDC2 EPHA2 SLC6A8 ABCC8 BCKDHA ALG8 MVK SLC25A20
XYLB ALG11 ATP7B KCTD3 AGXT KCNJ11 DACH2 PEX6 KHK WFS1 HSD17B4 CKM APTX ABCB11 SPATA16 HBA2 STT3B SLC5A3 DMRT2 TAPT1 LARS2 GCG NANOS1 SLC2A1 ZP3
HBA1 MSH4 F3 CRYAB FSHB MMAA SERPINA7 MFSD6L PCCB LCT TMEM114 CKMT2 CKMT1B GALNS CKB GJB2 JAG1 NANOS3 NPC2 SLC5A9 CD109 CRYBA4 UNC13D MMACHC CLCN5
FAM124B SLC34A3 CYP27A1 EYA1 MGAM GCNT2 ALG13 IER3IP1 DDOST AMDHD2 EIF4ENIF1 SRD5A3 MOGS PIGO DDC DIRAS3 SLC34A1 TKFC HSD3B7 IVD PSMC3IP SUCLG1 COG8 APOC3 VIPAS39
CYP3A4 GMPPA SMPD1 DHDDS ALPG RUSC2 GALC GBA2 AFF2 PGD ARX EIF2B4 ASPA AKT1 HAO1 NUP188 TJP2 NANS ALPI CLPP DNAH8 NOP53 SI GLIS3 LALBA
CRP WNT4 AGL PPA2 AKR1D1 MAF SLC19A2 CTDP1 SLC2A5 RPP30 SUOX SLC7A7 LSS ETHE1 ALPP COG5 ATP12A ATP4A GLA IDS PAX2 COL4A5 ARCN1 ALPL IGFBP3
POMT1 CLRN1 AMHR2 CA2 ACAD8 MRPL38 EHHADH STXBP2 DMRT1 ZP1 PMVK DPY19L2 ZBTB11 TAF1A DMC1 SLC25A12 EIF2B3 ALG12
